Organism: Homo sapiens
Source: miEAA, miRTarBase mature

microRNAs (7):
hsa-miR-3121-3p, hsa-miR-149-5p, hsa-miR-4662a-5p, hsa-miR-222-3p, hsa-miR-889-5p, hsa-miR-6882-5p, hsa-miR-1301-3p

microRNA set: TXN
